Organism: Mus musculus
Source: Gene Ontology annotations
Aspect: biological process
Evidence codes: IEA electronic annotation; ISO sequence orthology; ISS sequence or structural similarity

Genes annotated directly (1):
- Klhl21 (kelch-like 21): involved in, ISS; IEA; ISO

GO term: chromosome passenger complex localization to spindle midzone
A cellular protein complex localization that acts on a chromosome passenger complex; as a result, the complex is transported to, or maintained in, a specific location at the spindle midzone. A chromosome passenger complex is a protein complex that contains the BIR-domain-containing protein Survivin, Aurora B kinase, INCENP and Borealin, and coordinates various events based on its location to different structures during the course of mitosis. The spindle midzone is the area in the center of the spindle where the spindle microtubules from opposite poles overlap.
Identifier: GO:0035853
Synonyms: chromosomal passenger complex localization to spindle midzone; chromosome passenger complex localisation to spindle midzone; chromosome passenger complex localization to central spindle; chromosome passenger complex localization to spindle equator; CPC complex localization to spindle midzone; CPC localization to spindle midzone
Parent terms: is a protein-containing complex localization; is a protein localization to cytoskeleton
